Gene list: Piwi domain
Species: Homo sapiens
Database: Harmonizome dataset InterPro Predicted Protein Domain Annotations
Link: https://www.ebi.ac.uk/interpro/entry/IPR003165
Set type: protein domain
Association: protein-protein domain associations by sequence similarity to domain signatures
Measurement: association by computational motif search

Genes (8):
- AGO3 (argonaute RISC catalytic component 3)
- PIWIL4 (piwi like RNA-mediated gene silencing 4)
- PIWIL3 (piwi like RNA-mediated gene silencing 3)
- AGO2 (argonaute RISC catalytic component 2)
- PIWIL1 (piwi like RNA-mediated gene silencing 1)
- AGO1 (argonaute RISC component 1)
- PIWIL2 (piwi like RNA-mediated gene silencing 2)
- AGO4 (argonaute RISC component 4)
